# SK-MEL-24

Organism: Homo sapiens
Source: Harmonizome dataset Klijn et al., Nat. Biotechnol., 2015 Cell Line Gene Expression Profiles
Set type: cell line
Association: gene-cell line associations by differential expression of gene across cell lines
Measurement: gene expression by RNA-seq

disease: malignant melanoma (Cell Line Ontology, CLO_0009042)

High expression (566):
C1QTNF3, CADM4, MPZ, TRPV4, PRR4, RFTN2, ANKH, LOXL4, TAMALIN, LPCAT2, TXK, SH3PXD2A, PCDHGA10, PCDHGA12, TBXAS1, FXYD5, PCDHGB1, PCDHGA7, IFNGR2, PCDHGA4, PCDHGC4, PCDHGA1, PCDHGA3, FNTB, PCDHGA2,
RCAN1, PCDHGA5, PCDHGC5, PCDHGB3, PCDHGA9, PCDHGB2, PCDHGA6, PCDHGB7, ST3GAL4, PCDHGA8, HLA-DMA, SHROOM2, PCDHGC3, PCDHGB4, PCDHGB6, ACSL3, PMP22, ZNF827, CHURC1-FNTB, MIA-RAB4B, SERPINE2, PCDHGB5, CSRP2, SNX24, MCAM,
PCDHGA11, MOSPD2, KCNN4, PRH1-PRR4, NIM1K, PLEKHA4, LIF, ZC3H12C, ZMYND12, MICAL3, CNP, TNFRSF19, SPRED1, QKI, PLXNB3, FAM86DP, PHLDA3, MOSMO, NGFR, RHBDF1, TMTC2, ARSK, SMPD1, C1QTNF3-AMACR, MBNL2,
LOC100507131, ICAM1, SIPA1L2, PHLDA2, TFAP2E, LPXN, DHRS3, NIPAL3, AMD1, PDIA4, TMEM50B, ZMAT3, GLB1L, TGFA, MGLL, HIPK2, TRAF1, TCAF2, COX7A1, INPP5F, SHISA4, MMP15, AHRR, KIAA1549L, BECN1,
CSRP1, CRELD2, PYGB, GAL3ST4, PRMT2, NFATC2, ENDOD1, SLC23A2, ITPK1, SEMA3B, MRPS6, EGFL8, EIF2AK4, LINC00987, TEKTIP1, STARD13, B4GALT6, EXT2, ARSB, TIAM1, TMPRSS5, FHDC1, PITPNM2, FRMD5, LHFPL2,
LTBP3, THBS2, HPCAL1, SLC35B2, SLC5A3, TOM1L2, AGK, FEZ1, SPARC, FRMD8, GPR155, SPATA13, SESN3, OLFML2A, CD74, PRNP, BRSK1, CTNNA1, ARHGAP31, CSPG4, INKA2, IRGQ, DAG1, ABHD2, DERL2,
ENTPD4, EMILIN1, CERT1, SNRPB2, ABCB9, FAM229B, SIRT2, ROCK2, SELENON, SLC1A4, S100A1, RHOC, LOXL3, TPT1-AS1, VPS13D, GLUD2, C8orf58, MPG, ACVR1, MX2, B3GAT3, CPQ, BACH1, ATOSB, MELTF,
SLC38A6, HIVEP3, SSH1, SYNM, HSPA6, PIGO, PPT2-EGFL8, ITGB8, CD109, SRI, SRGAP2B, TRIM9, SDC3, HMG20B, SNX19, CYB5R2, FAM114A1, BMP8B, SECISBP2L, CALU, FMNL2, MELTF-AS1, SPATA9, SMIM29, SYNE3,
SLF2, TANC1, CREB3L2, KAT2B, B3GNT7, CNTD1, CITED1, AGPAT1, SLC9A7, LAMB1, S1PR2, SNTB1, ATP1B3, MFSD12, FERMT3, MARCHF2, FZD1, ACER3, CD22, TAF10, ADD3-AS1, ARHGEF11, MOK, KREMEN1, LOC100506674,
MAGED2, GULP1, SPRY4, RGP1, EHBP1, CDK2AP1, SLC26A2, MINDY1, HLA-E, POMGNT1, HPS5, HLA-G, IFFO1, MIR3652, SASH1, SNX17, PTDSS2, RGL1, LOC100132215, CLN8, PLAT, ARNT2, MAP2K2, NBPF3, RAB4B,
BIN3, LOC100506459, FBXO7, SNED1, ETV5, NCSTN, ADAMTS4, KHDRBS3, NAV3, EVA1B, ERLEC1, HPS1, NDUFB2, ECHDC1, MIR3605, DCPS, GXYLT2, RASSF4, DPY19L1, FARP2, VAMP5, SHC4, MIR671, IGSF3, PYROXD2,
ABTB2, DNAJC3, CREB3, WSB2, PDGFA, KCTD14, NES, CNPY2, LRP12, LOC728715, CD63, MATN2, FICD, MEGF8, NRP2, CLASP1, LOC646778, PNPLA3, MUL1, MAN2B1, UXS1, HLA-DMB, BST1, BBS12, COL5A3,
IFI27L2, GASK1B, KLF9, CNIH3, CYP27A1, SPRY2, CDADC1, AP1S2, BICD1, SLC37A2, MINDY2, ST3GAL5, PLBD2, MLH3, FKBP7, TMBIM4, RASSF8, ABL2, MAGT1, RCBTB2, ARMCX5, CHPF2, METRN, TRIM5, WASHC4,
PXYLP1, FCRLB, LINC00673, SAMTOR, GSTM1, CTSK, BACE2, ERCC1, RASA3, CD151, SEC14L2, MBP, ALDH1A3, HIF1A-AS2, HSP90B1, COPZ2, FAM3C, OSTM1, RARA, CD59, FAM234A, CALR, UBTD1, FXYD3, KRT10,
LPP-AS2, DYNLT3, ADD3, VCP, LARGE1, HYOU1, SVIL, AMOTL1, CTHRC1, LAMA2, MYH10, ADARB1, MYO5A, KCTD15, DOCK7, TUBB2A, LRRC23, CHPF, TRAM2, PPT2, MMP19, RENBP, TRIOBP, NT5E, CHST11,
NNT-AS1, ECM1, NDUFB2-AS1, PLOD3, TNFRSF10B, ST6GALNAC2, PLPP1, TFAP2C, P4HB, GPR180, ZKSCAN1, LINC00310, DNAJB9, MTSS1, GNPTG, NHSL1-AS1, SVIP, PRSS23, KLHL29, NAPEPLD, MCOLN1, LRRC17, SERPINB8, MGAT5, APP,
TMEM9B, HIF1A, HERC2, ZFP91-CNTF, MYDGF, MAP3K11, CLN5, TIAM2, MIR1178, ARHGAP5, HTRA2, TBC1D10A, MIR4647, SLC35A5, GALT, VPS37B, WWTR1, PCDH1, SLC66A1, ZFYVE27, SLC67A1-AS, FKRP, TGFBRAP1, RPS27L, TTLL4,
SH3D19, PHC2, ZBED8L, GSN, MAFF, DOCK1, CD99, HLA-J, GPM6B, ARPC1B, FKBP9, RARB, LOC100506870, AGAP3, SLC15A3, MSMP, SLC20A1, TGFBI, PC, SEC24A, ATOX1, SP140L, TNC, TMEM131, ZSCAN21,
TMEM229B, SOCS5, RDX, UBASH3B, ZNHIT1, MEX3C, IER3, BCAP29, SLC7A11-AS1, PI4K2A, BTN2A2, SIRAL1, SPRED2, CCDC102B, SIL1, SYT11, RPS6KA2, TCTN3, LYST, FCMR, COL16A1, MPV17, TIMP1, EMC1, SLC7A11,
DOCK10, TLN1, ZNF697, ABR, FLJ42351, COL18A1, DENND2B, OPHN1, FKBP2, MCC, EVI5, TRIB2, TECPR1, ZNF812P, CD14, IL1RAP, HSPA12A, SLC4A3, ETFB, GPNMB, NECTIN3, TMEM121, RCN1, SMPDL3A, GDF15,
GNG7, LOC100507156, CRADD, ITGA5, SRGAP2, TM2D1, TMED9, RAB13, OAF, PPP1R12B, LGALS1, PAIP1, HM13, L3HYPDH, IRS2, SCFD2, EXOC3, AFAP1L2, LOC100652925, COTL1, PARVA, TRIM78P, UBC, SERINC1, VAMP3,
FYN, CIT, ESYT2, PREP, COL9A3, PPFIBP1, MFGE8, SH2B3, LDLRAD3, CSNK1G3, FMN1, TMED7-TICAM2, RAP1A, MCRIP1, GSTM2, PEX10, HDAC9, MARVELD1, SCARB1, PLPP3, ADCY10P1, PXDC1, PAM, THEM4, CAPN3,
CD82, FAM89B, ZNF154, GLMP, TOLLIP, ATXN1, CNTF, C5orf22, TXNDC15, SLC51A, MAML2, GBF1, GALNS, SLC33A1, CKAP4, MRNIP

Low expression (784):
HNRNPH3, KIF9-AS1, SCAP, NIPSNAP3B, MIR548D1, LOC729162, H2AC15, ZNF138, KIF9, TRNT1, PXMP2, EFCAB12, RAD18, CPEB3, MYO1G, POTEKP, STRBP, STOX1, CNOT10, TPRN, LOC100268168, MIR600HG, ZNF527, CHCHD4, ZNF383,
AFG3L2, TRA2A, SUPV3L1, ANP32B, MTPAP, RPH3AL, H2AC13, ZNF875, LOC645405, MIR4793, LRSAM1, HESX1, CACNA2D2, PSD, PRPH, GP6, ADCY10, CCAR1, CCDC66, ZNF273, ZNF93, LOC286367, DENND1A, VDAC2, LOC100630918,
ZNF417, CPLX1, CCDC51, DEPDC4, GARNL3, RBM17, ERFE, ZNF799, SLC25A23, TAS2R19, SEH1L, LOC389906, FCGBP, H1-4, MRPS25, RPL5, THOC1, SGO1, ZNF443, ROCK1P1, DCST1, ZBTB14, MT-TD, RALBP1, ACVR2B-AS1,
AKAP5, GKAP1, NGLY1, ADAP2, LOC284600, UQCRBP1, PTENP1, SNORD95, BFSP2, MT-ATP8, CBX3P2, TSNARE1, LOC100506379, ZNF585A, MAST1, SS18L2, SEPHS1, NLN, ZNF44, MPZL1, RBFOX3, CFAP61, MPST, PTPN2, DIPK1B,
SNORD89, MIR548AA1, ZNF420, NSUN6, PSMG2, PTMA, ZNF321P, VAPA, IGDCC4, USP14, PRDM12, UIMC1, FAM86C2P, HNRNPK, GUSBP1, GSE1, ZNF506, VWA5B2, GINS3, SEC61A2, MT-ATP6, ZBTB46, USP6, TLK1, NME6,
SET, H2AC17, SCAI, PTP4A3, CCNY, ATP1A3, SPATA24, CCDC174, APTR, PITRM1-AS1, HNRNPR, ZDHHC11B, FAM161A, LOC727896, XPA, SMCO4, HSPA14, PTOV1-AS1, ZNF571-AS1, TTF1, OXNAD1, ZNF571, SLC4A9, FXN, MRPS2,
RBM38, ECI1, SAMD1, LSM3, DCAF1, CHD5, ZBTB6, AXDND1, NUDT5, FAM86EP, FGD5, LINC00471, RUMY4, ZNF708, SH2D3C, AURKAP1, IP6K2, EFNA2, ENTR1, SNHG7, ABCC6, ZBTB8A, RIMS3, SNORD59A, ZNF585B,
PDCD6IP, SACM1L, ZC3H12B, MRPS5, CEP76, PITRM1, PDSS1, RALGPS1, ZNF845, SPRYD4, H2AC7, H2BC18, PTEN, RPL22, ZSCAN5B, ATRIP, CLYBL, METTL4, ZNF578, LOC100291105, C2orf68, FANCD2, FGD5-AS1, LPCAT4, ZNF816-ZNF321P,
ZNF551, ABITRAM, RPP38, SNORD24, ZNF169, ZNF823, EIF4EBP2, ZNF718, CISD1, RAF1, SFXN1, SUV39H2, GTPBP4, BRPF1, H2BC15, ICE2, TATDN2, RPL15, ZNF525, TLR9, KCNQ4, HPD, STX18-AS1, LOC100130950, NOL9,
DNPH1, MIR600, FNDC5, SETD2, BID, TMEM186, MPLKIP, WDR5, TFAM, RPL12, ADNP2, MASTL, EMC3-AS1, H3P6, CDC123, ANKRD31, SHLD2, ZNF253, ASIC1, DNASE1, IARS1, SLC2A8, LOC642361, MRPS16, ECSIT,
DCLRE1C, PTBP3, ZNF594, LOC100130157, QRICH1, HDGF, NOXA1, QARS, RCL1, ZNF140, CEP95, YEATS2, SYNGR3, ZNF493, MARCHF5, GSDMB, DLGAP3, ZNF518A, LOC100652972, LOC390937, UCK2, RAD50, DNAAF1, ZNF813, IQCN,
WAPL, SP4, LOC100507670, TOR2A, MIR573, NFYB, KIAA1143, LOC729088, INSR, ZNF888, TASOR, LARP4B, INPP5A, CAPN7, ZNF558, ZNF816, BMS1, ZNF675, TRIM33, HSPD1, ZNF761, PARG, CDC25A, ADM5, ICMT-DT,
SPTBN4, ZNRF1, DALRD3, SOWAHD, H2BC17, ANKRD26, TAF7, TIMCC, NCBP2AS2, TSGA10, GLTPD2, ZNF14, HACL1, CCDC6, TSEN2, KIF27, RUVBL1, HADHA, ATP11A, RFT1, HNRNPU, XPO1, IDNK, POLE3, RBM6,
SIRT1, RPS24, SNX15, THOC7, SNAI3, FANCD2OS, ASTE1, TMEM203, PRKCI, STAR, LOC100505666, TBL1X, RPP14, HNRNPA2B1, RPSA, ZNF529, ANAPC4, ATXN7, CEBPG, WAC, ZNF274, PPM1B, MBD4, LOC100287497, TTC32,
PTPN4, ORC2, GORASP1, GMEB2, KIAA1549, DLL4, ZNF442, UPF2, ZNF701, RNMT, DRC1, YME1L1, NPHP4, GNL3, EXOSC7, ODC1, TRAIP, MIR1244-2, CACYBP, CA14, ZNF519, ZNG1E, NIPSNAP1, CDC37L1, ZNF850,
SETD5, KAT8, KLRG1, SFMBT1, MIR4271, LINC01144, FBXW2, GLUD1, ILF3-DT, RPL41, SLC1A1, RMI2, PPARGC1B, PLPPR3, AK7, PLK4, SMARCC1, ZNF137P, LRCH3, PHOSPHO2-KLHL23, PLAC8, SETMAR, WDR82, DNMT3B, MT-ND4L,
CASKIN1, LRPPRC, C2, CHMP1B, LOC100131347, ASB14, ZDHHC3, CCDC12, LDLRAD1, C9orf40, THBS3, RAB37, EIF3J-DT, MSH2, EFNA3, LRRC37B, METTL6, IPMK, ING2, PHF13, MTMR14, NCBP1, PRIM1, CDK9, ATF1,
LSMEM2, LOC100506071, RNF32, VPS13A, NUDCD2, TIMM23, KIF15, ANKRD12, SGF29, RMI1, KIN, DNAJC9, MTRNR2L8, MLANA, PRPF18, UBP1, PALD1, CHRAC1, TIGD1, CAMK2G, AUH, ZNF709, RNF224, CCDC125, SLC10A5,
PRPF3, MTRNR2L2, UBE2K, MAST3, SLMAP, ZBTB48, MEGF11, JPH4, EAF1, SRSF1, AGTPBP1, NIPSNAP3A, SRSF3, YTHDC1, OTX1, NUP107, TSEN54, C10orf95-AS1, ALDH5A1, RPS6, ZFAND1, FGF18, LRFN3, TCERG1, SPDYE1,
PDHB, GUCA1B, LOC401052, PARL, FKBP5, HNRNPF, ELF2, LTA4H, ZNF815P, CFAP210, PRICKLE4, HSPA9, MEAF6, SASS6, ATP23, CHCHD1, ELP6, DENND6A, LRP5, TAF4, LOC728752, SLC60A1, KLHL23, LOC100287329, ISCA1,
LNX1, DICER1-AS1, ZNF669, PPP1R21, ZNF557, C3orf62, PBX4, FAAP24, RGS9BP, TEX9, INVS, TOP2B, LOC100128077, CACNB2, KIAA1958, TLE6, ZNF702P, SEPTIN3, PIGC, MRPL50, PSIP1, NAA35, METTL21A, MLLT10, CIZ1,
RBM15B, NCKAP1L, THUMPD2, CARD8, EEF2K, CKS2, ZNF833P, FKTN, AP1AR, DPH7, ZNF774, ZBTB43, RSL1D1, ARRDC1-AS1, ZC3H8, MYBL2, APOBR, NDUFAF6, KASH5, ALX3, MARCHF8, LOC648771, PDCL, CAMK1D, PPM1G,
MT-CO1, GALM, LINC00324, MANEAL, ZNF610, SIRT5, CFAP418, ODAD3, SYNGR2, ECPAS, MGAT3, CALML4, SIN3A, DAZAP1, PRPF4, FOXP1, HAUS6, CARNMT1, TMPO, SANBR, ZC3HAV1L, NELFB, MIR1291, MTND2P28, PRKX,
SRSF10, NFS1, STK38L, EXOSC2, HNRNPD, RHBDD2, NEK3, TEX10, LOC441242, SPR, TRIM54, RDH13, ZNF680, HGD, MT-ND5, FLJ22184, USP3, CCT6A2P, HNRNPA1P10, GON7, MAPK9, H4C3, SLC29A2, PARS2, NDC80,
VHL, ZMYND19, KLHL31, CACNA1H, GMPS, DNA2, PARPBP, FAIM, HAUS4, TTC13, GHITM, EIF2AK1, GMIP, CCT4, SMCHD1, SNORD119, ZNF445, SFT2D3, PIK3AP1, PLXDC1, SBK1, IFRD2, BRD3, RNF168, H2BC13,
TCF20, POC1A, DCAF13P3, COMTD1, KIRREL2, MAPKAPK3, ACAA2, EPRS1, ZEB1-AS1, HPRT1, PKLR, RPS26, PPIG, WDR48, NAPG, ZNF565, ZBTB34, NACA4P, C19orf38, NAA50, LIN9, TMEM74B, PDCD2L, GUCY2C, FBXW9,
THNSL1, ABI1, TTC3P1, BTBD8, MIR4321, INTS3, NEK4, PKN3, UBQLN1, TOP6BL, ASCC1, ANKRD16, PPIA, ARIH2, SNORA17B, MERTK, THRAP3, FER1L5, MSL3B, MIS18A, VASH2, VTN, ZNF326, SAPCD2, TAMM41,
PGAM5, CUL2, USP19, SRPK1, ANKMY2, THUMPD3-AS1, CARMIL2, LINC00662, NKPD1, LOC344967, TMEM187, CA11, ANAPC1, FAM86C1P, ARRDC2, RBM34, LOC93622, LOC100289361, TTC28-AS1, KCNJ14, FAM120A2P, CEP192, ZNF107, DNAH11, FBRSL1,
RBSN, CMIP, RBMX, RIC1, CARD9, DCAF16, MKRN2, GTF3C5, GNAZ, PHOX2A, FRAT1, EPC1, ZNF559, FBXO46, MRPS9, ATP5F1C, TXLNG, NDUFV2, PPM1N, LINC00852, MCM10, TPM3P9, ACAP1, SNORD15A, LPIN2,
NOL8, DDX50, SEPTIN6, RCC1, BCL7A, MTFP1, DDX11-AS1, UBAP2, FAM86JP, ZNF710, EHMT1, TMEM44-AS1, NHERF1, CMC1, KLB, CLUL1, AANAT, ZNF607, HNRNPL, ACSBG2, CELSR3, SNX31, C9orf85, SSPOP, ACP4,
IMPDH2, ZNF600, ZFP1, SNORD12C, ARPC5L, KAT6B, KIF24, ATP2A3, PRELID3A, FRAT2, BRCA2, MIR1244-1, PTPDC1, HYAL3, USP48, ENKUR, LOC100287042, EXD3, HIGD1A, JADE1, CCER2, KCTD6, IPO5P1, NCKIPSD, SIAH1,
PLPP6, NPRL2, FTX, RPL19P12, FUS, LRRC37A6P, GPT2, SEMA4D, GHRL
